KLF4
Homo sapiens, Enrichr library Transcription Factor PPIs

Set type: proteins that physically interact with the named protein or belong to its complex

Genes (31):
PRKCD CTBP1 APC PPARG EP300 POU5F1 LAMC1 ELOB CTNNB1 HDAC1 HDAC2 RARA SMAD3 TSIX VHL RELA KAT5 CUL2 APP CREBBP ELK1 SMARCA4 SP1 YBX1 SMAD2
TP53 DLG4 KLF6 UBC HDAC7 HDAC5
